# ERF (ETS2 repressor factor)

Organism: Homo sapiens
Source: ChEA3 tissue library, cervix
Content: genes co-expressed with the factor in samples of this tissue

Co-expressed genes (300):
IRF2BP1 SLC25A22 ATG4D ZNF628 SNAPC2 TRABD FAM174C CASKIN2 HIC2 RPUSD1 STRN4 KLF16 MRPL38 ARHGDIA DCAF15 CLIC3 RHBDL1 CBX4 REXO1 TRIP6 ADAT3 CBX8 DCXR MPND NDUFA11
CTU1 GAS2L1 ZNF296 ETV2 KREMEN2 RNF126 UBALD1 FZD9 SLC2A4RG MAP2K7 PRR7 ADM5 METRN AKT1S1 GPS1 ABHD8 RAC3 AMH DUSP8 PNPLA2 RTN4R TESK1 PEX14 NR2F6 ADAMTSL5
BCL2L12 RANBP3 CCDC61 ALKBH7 SSBP4 TRIM47 SAP25 ZNF598 TMUB1 FBXL19 CTU2 NRARP CLTB GJD3 CDC34 FAM222A MAP1S NME3 CTXN1 XXBAC-BPG246D15.9 RP11-45M22.4 TLX3 POLDIP3 NAPRT MNX1
CTAG2 FSCN1 NSMF PGP SCYL1 CBARP SCAF1 ROGDI CDR2L SDF2L1 GCAT TEAD4 HDAC10 NICOL1 FBXL15 PLPPR2 ATP6V0C MRPL23 PRMT1 OGFR EPOP PIM3 SOX18 CDC42EP1 CAPN15
METTL26 DAPK3 WDR18 CACTIN MRPL4 FOXO6 ARL4D SIPA1 DLX2 MRTFA ZBTB7B PWP2 CHMP1A MEIOSIN SLC10A3 PTBP1 CSNK1G2 FBRS POLR2L RP1-169K13.3 MLF2 RAB35 NACC1 BAX PWWP2B
SELENOO BICRA MRPS12 CPTP RHOT2 PUF60 IRX3 MPV17L2 TIMM13 HSF1 YDJC SLC39A3 ZC3H3 STRA13 CCDC137 SLC25A1 KHSRP ZNF787 EMC6 MRPS34 MYL11 RP11-313M3.1 SNRNP70 TRAF7 KEAP1
COMTD1 CITED4 GSK3A TNK1 IER5L FIZ1 B4GALT2 CORO1B PCGF2 DNLZ SHANK3 TMC6 MIF TSPO PDLIM7 U2AF2 GMEB2 TSR3 DMPK CRIP2 MRPL41 CHLSN MCAT GUK1 C6orf136
ZGLP1 SMIM1 SNCG SLC25A39 CCDC107 PIK3R2 TMEM160 MIER2 RASSF7 TMEM259 ABCD1 RP11-80H5.5 SLC75A1 F12 MTSS2 RAB11B NR1H2 DOHH NAA38 WBP2 ZNF282 ASPNAT RPLP2 LRFN4 RP11-342M3.2
DDA1 MLST8 MRPL12 ZFPM1 SPSB3 SOX12 RFNG BAHCC1 YIF1B SACK1H EXOSC4 XAB2 LMF2 BBC3 PRRX2 DDX54 BORCS6 ZDHHC8 TOB2 DAGLA MAPK7 SELENOM CEP131 BGLAP GRIN3B
CENPB EFNA2 DVL1 SLC25A10 KLHL17 LHB DLX3 ZYX PAK4 COPE LY6E INPP5E CDKN2A SAPCD2 ZNF837 DRD4 NUBP2 GJC2 C19orf73 RAVER1 SLC49A3 NDUFAF3 BRAT1 PLEKHH3 JUND
SMIM29 UNK BCL9L CYB5R3 ABTB2 RPL36 NOC4L RAB11FIP3 CPLX1 REPIN1 MAFA C1QTNF8 TFPT OTX1 ELOF1 LRFN1 E4F1 BIN1 LRCH4 ICAM5 KCNK7 RARG GRIN1 RPRM RTN4RL1
UNC119 FBRSL1 ZNF579 HOMER3 NCLN ST6GALNAC4 AXIN1 SLC4A2 CBX2 LSM7 JOSD2 TIMM44 CKB PTOV1 MIIP TMEM132A BCAR1 PRR12 ZNF777 DUS1L PGAP6 ACD PFN1 PEMT IMPDH1
